microRNA set: positive regulation of renal albumin absorption (GO:2000534)
Species: Homo sapiens
Database: miEAA, GO Annotations indirect mature

microRNAs (28):
hsa-miR-1273h-5p hsa-miR-149-3p hsa-miR-214-5p hsa-miR-30b-3p hsa-miR-30c-1-3p hsa-miR-30c-2-3p hsa-miR-3122 hsa-miR-3165 hsa-miR-363-5p hsa-miR-3689a-3p hsa-miR-3689b-3p hsa-miR-3689c hsa-miR-383-3p hsa-miR-3913-5p hsa-miR-450a-1-3p hsa-miR-4728-5p hsa-miR-6513-5p hsa-miR-6514-3p hsa-miR-6745 hsa-miR-6779-5p hsa-miR-6780a-5p hsa-miR-6785-5p hsa-miR-6788-5p hsa-miR-6799-5p hsa-miR-6811-3p
hsa-miR-6883-5p hsa-miR-7106-5p hsa-miR-887-5p
